Gene set: MP:0005012 decreased eosinophil cell number
Species: Mus musculus
Database: Enrichr library MGI Mammalian Phenotype 2017
Set type: genes associated with a phenotype

Genes (55):
- Dcc (DCC netrin 1 receptor)
- Acbd5 (acyl-Coenzyme A binding domain containing 5)
- Ampd1 (adenosine monophosphate deaminase 1)
- B4gat1 (beta-1,4-glucuronyltransferase 1)
- Bhlhe41 (basic helix-loop-helix family, member e41)
- Casq2 (calsequestrin 2)
- Ccl11 (C-C motif chemokine ligand 11)
- Ccr3 (C-C motif chemokine receptor 3)
- Cd34 (CD34 antigen)
- Cebpe (CCAAT/enhancer binding protein epsilon)
- Ccr4 (C-C motif chemokine receptor 4)
- Cox7a1 (cytochrome c oxidase subunit 7A1)
- Csf2rb (colony stimulating factor 2 receptor, beta, low-affinity (granulocyte-macrophage))
- Csnk1g3 (casein kinase 1, gamma 3)
- Dynlrb2 (dynein light chain roadblock-type 2)
- Ep300 (E1A binding protein p300)
- Fas (Fas cell surface death receptor)
- Gadd45a (growth arrest and DNA-damage-inducible 45 alpha)
- Galnt1 (polypeptide N-acetylgalactosaminyltransferase 1)
- Gjb3 (gap junction protein, beta 3)
- Gnai2 (G protein subunit alpha i2)
- Il13 (interleukin 13)
- Il17rb (interleukin 17 receptor B)
- Il1r1 (interleukin 1 receptor, type I)
- Il1rl1 (interleukin 1 receptor-like 1)
- Il21r (interleukin 21 receptor)
- Il33 (interleukin 33)
- Il4 (interleukin 4)
- Il5 (interleukin 5)
- Itgam (integrin alpha M)
- Itgb7 (integrin beta 7)
- Itpr1 (inositol 1,4,5-trisphosphate receptor 1)
- Kiss1r (KISS1 receptor)
- Lpin2 (lipin 2)
- Ltb4r1 (leukotriene B4 receptor 1)
- Lypd3 (Ly6/Plaur domain containing 3)
- Lyst (lysosomal trafficking regulator)
- Mamld1 (mastermind-like domain containing 1)
- Mif (macrophage migration inhibitory factor (glycosylation-inhibiting factor))
- Mir142 (microRNA 142)
- Mpzl1 (myelin protein zero-like 1)
- Myb (Myb proto-oncogene, transcription factor)
- Negr1 (neuronal growth regulator 1)
- Nos2 (nitric oxide synthase 2, inducible)
- Pla2g10 (phospholipase A2, group X)
- Pmm2 (phosphomannomutase 2)
- Riox2 (ribosomal oxygenase 2)
- Rsad1 (radical S-adenosyl methionine domain containing 1)
- Shroom4 (shroom family member 4)
- Socs1 (suppressor of cytokine signaling 1)
- Tbk1 (TANK-binding kinase 1)
- Tead3 (TEA domain family member 3)
- Tgfb3 (transforming growth factor, beta 3)
- Trib1 (tribbles pseudokinase 1)
- Ubox5 (U box domain containing 5)
